Organism: Danio rerio
Source: FishEnrichr library GO Biological Process GeneRIF Predicted zscore
Set type: genes predicted for the term from their co-expression with genes already linked to it

Genes (79):
zap70 kank3 mmp14b gab2 ddit3 traf6 jag1b grna igf2b il6st hspg2 runx3 lrrk2 mical2a ltbp3 eng klf6a il7r tgfb3 pkz egr1 cldnb rbp4 csrnp1a jdp2b
erbb3a dusp6 gadd45ab cavin1b tfpi2 ptgs2a crispld2 piezo1 stat6 stat3 ahr2 pdgfrb tnfrsf1a gadd45ba il4r.1 vegfaa macf1a ar ccdc80 optn bag3 erbb2 gna12a vclb aqp3a
wt1a acvrl1 rnf213a slc20a1b tgfb1a cxcl18b spry4 myo1ea lrp5 klf9 fn1b fosab cd2ap fosl2 ccr7 trpv4 flna klf4 egfra cav1 creb3l2 myo1cb trpv1 nod2 mmp14a
mmp2 irf8 cisha adgrg1

Set: negative regulation of protein dephosphorylation (GO:0035308)
